Organism: Caenorhabditis elegans
Source: Alliance of Genome Resources curated wild-type expression

Genes expressed here (12):
- sdz-4 (F-box domain-containing protein): (Nematoda Life Stage, in situ reporter) PMID:15581881
- plp-1 (Transcriptional activator plp-1): (Nematoda Life Stage, immunohistochemistry) PMID:19084000
- inx-3 (Innexin-3): (Nematoda Life Stage, immunohistochemistry) PMID:12679112
- unc-40 (Netrin receptor unc-40): (Nematoda Life Stage, in situ reporter) PMID:8861903
- mes-3 (Polycomb protein mes-3): (Nematoda Life Stage, immunohistochemistry) PMID:11729149
- mrg-1 (Mortality factor related protein 1): (Nematoda Life Stage, immunohistochemistry) PMID:17215300
- sun-1 (Sun domain-containing protein 1): (Nematoda Life Stage, immunohistochemistry) PMID:15100407
- sdz-33 (F-box associated domain-containing protein sdz-33): (Nematoda Life Stage, in situ reporter) PMID:15581881
- nhr-2 (Nuclear hormone receptor family member nhr-2): (Nematoda Life Stage, immunohistochemistry) PMID:9133437
- pal-1 (Homeobox protein pal-1): (Nematoda Life Stage, immunohistochemistry) PMID:8861906; (Nematoda Life Stage, immunohistochemistry) PMID:11133155
- scc-1 (Sister chromatid cohesion protein 1): (Nematoda Life Stage, immunohistochemistry) PMID:12808038
- sdz-36 (SKN-1 Dependent Zygotic transcript): (Nematoda Life Stage, in situ reporter) PMID:15581881

Structure: Caa
embryonic cell
Identifier: WBbt:0006358
Parent terms: is a embryonic cell
